Organism: Homo sapiens
Source: miEAA, miRPathDB GO Biological process mature

microRNAs (19):
hsa-let-7b-5p, hsa-miR-125a-5p, hsa-miR-125b-5p, hsa-miR-141-3p, hsa-miR-18a-3p, hsa-miR-199a-3p, hsa-miR-200a-3p, hsa-miR-22-3p, hsa-miR-23a-3p, hsa-miR-27a-3p, hsa-miR-3177-3p, hsa-miR-324-5p, hsa-miR-34a-3p, hsa-miR-518c-3p, hsa-miR-5681b, hsa-miR-615-3p, hsa-miR-638, hsa-miR-93-5p, hsa-miR-96-5p

microRNA set: pyruvate metabolic process
